MOS (MOS proto-oncogene, serine/threonine kinase)
Homo sapiens, KEA3, GTEx.coexp library

Content: genes co-expressed with the kinase across GTEx samples

Co-expressed genes (300):
HIPK4, MEIG1, PPP1R42, MIR4300HG, F11-AS1, DYDC1, DRC2, IQCE, SPATA33, C1orf94, SERP2, GALNTL5, CALM2, MEA1, KIF9, MYG1, DRC10, ABCA17P, CRACD, CIMIP6, CDRT15L2, HDGFL1, ABCC12, STPG1, TEX26,
EIF4G3, PHF7, HSF2BP, RAB11FIP5, LRRC56, CCNA1, RPL10L, TCFL5, ZNF793-AS1, RND2, RNF113B, LINC00620, ADAM32, SPATS1, NRIP3, PPP4R4, CFAP263, PIAS2, CFAP53, BSN-DT, NRAV, LIN28B, LRWD1, MAEL, PPP3R2,
LRRC73, CT62, CIBAR1, NME5, ZMYND10, ANKRD45, C11orf97, RIBC2, ROPN1B, COX8C, COPRS, SH3GL3, KIF17, LRRC37A6P, CDIPTOSP, PRKACG, AZIN2, RNF32, CFAP99, SLC9C2, ANKRD30BL, GLIPR1L2, SYCE1, DUSP15, KDM4D,
SMKR1, ERI3, TKTL2, IFT22, ACRBP, ULK2, FAM225A, EPHA6, SPATA4, TMEM271, FTMT, SYT16, ZPBP, GIT1, ERICH3, KLHL35, FAM229B, PPP1R2B, TRIM36, ADAM30, LDHC, GPR137, RNF157-AS1, ZNF571-AS1, ADAM2,
AMZ2, LINC00837, PDE6D, TMEM191A, TDRD5, RSPH14, IL13, TLCD3B, TTLL13, STARD6, TMEM225B, TEKT5, CCDC88A, AMZ2P1, GAS2L1P2, PABPC3, WASF1, PLCH1, UBE2S, RFX4, HENMT1, TMPRSS12, SPA17, PDZD9, ANKRD19P,
ANKRD42, PCYT2, IBA57-DT, FAM133A, PIERCE1, WASHC3, ROPN1, FAM216A, ODAD4, GSTM3, ROPN1L, UBE2N, DPCD, DCC, MCHR2-AS1, CATSPERG, HORMAD2, SEPTIN12, PPP6R1, DNAJC18, KCTD13, PPIL6, CENPS, CFAP36, EVI5L,
ACRV1, GRK4, CFAP206, CCDC157, LINC02318, DDX25, SBF1, STK32C, CCDC87, RETREG2, CFAP90, TOMM34, DBF4B, DNAAF8, MORN2, TUBA3C, CATSPERD, EFCAB6, TPD52L3, ANKRD18DP, TMEM232, PDXK, ASRGL1, KHDRBS3, LANCL2,
PACRG, LNP1, FBXO15, ADAD2, CCDC42, DAW1, ADAD1, ACR, TSPYL5, DMRTB1, LINC01649, PRR19, CCDC136, C16orf95, CNIH2, SPMIP6, RUVBL2, SPATA7, LINC01664, HSF5, CCDC181, MFF, GUCA1A, CSMD1, STKLD1,
SLC39A3, EFCAB11, ZFHX2, DYNLRB2, ZMYND12, KLHDC9, EFCAB5, MYCNOS, IZUMO4, GARIN5A, TTC29, SSX2IP, SLCO6A1, TBC1D26, COX7A2, MYADML, SPINK2, ARHGAP35, PRPS1L1, KLHDC3, CHCHD6, SPATA17, LRTOMT, C16orf96, TTC23L,
NUP210L, LEF1-AS1, ISLR2, ATP6V1E2, TCAM1P, RBMXL2, CT75, SPATA16, ARMC3, TLE4, MARCHF11, FAM181A, ELP5, ABHD1, ZPBP2, YPEL1, CFAP221, CETN3, AGBL5, PCYT1B, PPM1E, MARCHF10, DSCR8, CCNY, SURF2,
NUDT11, USP29, SRPK2, LINC00882, DYNLT2B, SPATA22, FBXL19, DRC5, SUN3, SYCE3, SLC9B1, TMEM191C, C1orf141, DNAI7, SAMD15, CFAP184, DRC7, GRIK5, DNAL4, LINC00301, SMIM45, LRRC27, BAP1, DNAJC5G, TSNAXIP1,
LINC02475, KRT18P55, YBX2, PRKCG, FER1L6-AS2, GPX4, C2orf42, SPMIP7, NDUFAF3, SPACA9, LKAAEAR1, OSCP1, CFAP276, CCDC34, LIAT1, C22orf31, PPP1R7, TPGS2, SRSF12, TBPL1, LINC02901, CCDC91, SENP2, SHCBP1L, PCSK4
